Epilepsia Partialis Continua
Homo sapiens, DisGeNET, all sources

UMLS: C0085543
Class: Disease or Syndrome

Score 0.1 to 0.3 (2):
- POLG (DNA polymerase gamma, catalytic subunit)
- TWNK (twinkle mtDNA helicase)

Score below 0.1, mostly text-mined (13):
MT-ND3, GAD2, GFAP, MT-CO1, PLXNB1, SELENOP, SLC2A1, VARS1, DNM1L, VARS2, TBC1D24, MMEL1, KCTD7
